Organism: Xenopus laevis
Source: Gene Ontology annotations
Aspect: molecular function
Evidence codes: IDA direct assay; ISS sequence or structural similarity

Genes annotated directly (2):
- paip1.S (poly(A) binding protein interacting protein 1 S homeolog): enables, ISS
- dazl.L (deleted in azoospermia-like L homeolog): enables, IDA PMID:16001084; ISS

GO term: translation activator activity
Any of a group of soluble proteins functioning in the activation of ribosome-mediated translation of mRNA into a polypeptide.
Identifier: GO:0008494
Parent terms: is a translation regulator activity
